Transcription factor: EOMES (eomesodermin)
Species: Homo sapiens
Database: ChEA3 tissue library, skin
Content: genes co-expressed with the factor in samples of this tissue

Co-expressed genes (300):
GZMK CCR5 CD8B CD8A ITGAL CD2 CD244 GPR174 RP11-1094M14.8 NKG7 CTHRC1P1 CD3D CXCR3 TRAC TRAV3 ABCD2 SASH3 TRAJ31 PZP2P GZMH E2F3P1 PARVG RP11-686D22.10 ZNF831 TRAJ17
TRAJ3 CD53 CD48 TRAV2 DOCK8 GVINP1 TFEC ANTXRLP1 TRAV4 KLRC4-KLRK1 P2RY10 HLA-DRA PTPRC ARHGAP45 CD3E DENND2D TRAJ20 SIRPG JAKMIP1 TRGV2 DOCK2 TRAV6 TRAJ21 TRAF3IP3 ARHGAP25
TOMM20P2 HLA-DPA1 LCP1 TRAJ28 TTC24 UBD TRAJ14 SIT1 TRAJ2 IL10RA TRAJ29 HLA-DPB1 CXCL9 AKNA TRGV1 HLA-DRB1 PTPRCAP GPRIN3 TRAJ25 ADAMDEC1 TRAJ32 CYBB ITGB2 HLA-DMB PIK3CG
FGD3 IKZF1 GIMAP5 HCLS1 CORO1A TBC1D10C TRAJ8 AC013264.1 AOAH SEMA4D ICOS TRAJ27 IKZF3 TRAJ36 TRAJ38 TRAJ4 RP1-164L12.1 TRAJ44 TRAJ26 TRAJ10 TIFAB TRAJ9 TRAJ1 OR2I1 GZMA
UBASH3A TRAJ40 TAP1 FCRL3 TRAJ7 TRAJ33 TRAJ42 ARHGAP30 TRGV4 NCKAP1L TRAJ19 TRAJ39 TRAJ13 TRAV5 GIMAP3P TIGIT ARHGDIB TAGAP FAM78A HLA-DQB1 TRAJ16 JAML CD84 TRAJ18 SNX20
HLA-DOA CD74 PPP1R16B CTSS TRAJ22 TRAJ43 PLCB2 NAPSB IRF8 TRAJ12 WIPF1 BATF HLA-DRB5 CXCL10 NLRC5 PIK3R5 TRAJ37 RNF213 APOL6 PRKCB HLA-A RASSF2 LAPTM5 GZMM TRAJ34
TRDC NLRC3 CALHM6 PTPN22 TLR1 C1QB MGAT4A HLA-E TRBV5-1 KLRC4 C11orf21 ARHGAP4 FUT7 C4orf50 CCR2 TRAV12-2 PZP BTK C1QA FPR3 TLR8 TRAJ30 PLEK TRAV13-2 TAP2
TRAJ6 S1PR4 PTPN6 GIMAP6 HLA-F IL16 RESF1 LIMD2 TRAJ45 TRAJ51 TRAT1 TRAJ5 FLT3 TRBV6-2 PRKCH ITGB7 FYB1 BTG1P1 FERMT3 SKAP1 CCDC141 CLEC2D FGR LCP2 ADA2
TRGC2 TRAJ24 PSTPIP1 MPEG1 CD86 RP11-322D14.1 MRPS17P5 SPOCK2 WDFY4 GIMAP4 EVL SLCO2B1 TRAV1-2 BIN2 CYTH4 RP4-673D20.5 CPVL CD80 TRAV21 ARHGAP9 CIITA ITGAM TRBV9 CD4 RASAL3
SAMHD1 ADCY7 BIRC3 SFMBT2 TRBV29-1 HCK TRAV38-2DV8 IRF4 CD96 TNFSF8 TRBV6-5 ITK TRDJ2 IL21R SLA FMNL3 ATP2A3 CD5 SIGLEC1 LAP3 TRGV10 NCF1C MYO1G ATM LCK
INPP4A CCL19 TRAV10 FGL2 CARMIL2 MBP CTLA4 SLAMF8 CMKLR1 TRAV13-1 SMG1P3 STAT5A RAPGEF1 HLA-B TMC6 PEBP1P3 MS4A6A CLEC10A RIMBP3 P2RY12 AC019185.2 IL9R PIK3AP1 IL2RG SLAMF7
FMNL1 ANKRD44 MMP9 TMC8 CD28 SNX10 TRPM2 LDLRAD4 CYTIP ENTPD1 CXCR6 TRAJ59 PTPN7 IL2RB TSPAN33 BCL2 PAG1 ALOX5 TRGV3 GRAP2 CD83 THEMIS2 XCL2 B2M TRBV7-2
